# ZNF414 (zinc finger protein 414)

Organism: Homo sapiens
Source: ChEA3 tissue library, retina
Content: genes co-expressed with the factor in samples of this tissue

Co-expressed genes (300):
ATP5F1D, NICOL1, NDUFAF3, ATP6V0C, SPACA9, NDUFS8, LHPP, PEX39, C1orf122, MRPL43, CHCHD5, POLM, SCAND1, FBRS, TMEM134, AURKAIP1, ZNF358, BAD, DPM3, UQCR11, LRRC73, MZT2A, MTLN, PIERCE1, RAB11B,
ARL2, RIPOR1, PPDPF, SEPTIN1, ZBTB45, MLST8, MRPL41, SMIM29, UBALD1, ZNF771, ZNF777, RPS15, MRPL53, ZNF580, ZNF688, DTX2, IFI27L2, TFPT, FBRSL1, CARD19, TECR, RAB4B, AP2A2, COPS9, RABAC1,
CCDC124, ATN1, COPS7A, FAAP20, MZT2B, CCDC92, PACS1, MRPL55, PEX16, SOX15, ZNHIT2, EDF1, ZNHIT1, MGRN1, CLTA, AC006509.7, ZNF362, SHARPIN, ZNF444, OCEL1, NDUFA2, CINP, TRAPPC5, MICOS13, NAA38,
POM121, ALKBH7, FBXL15, SPAG7, GORASP2, CDK2AP2, ETV2, DEAF1, RNF208, GPR137, INAFM1, AIP, GRINA, C6orf136, ARID5A, VEGFB, DNAJC30, NDUFS7, RP11-195F19.5, NDUFA11, NDUFB10, PMF1-BGLAP, STUB1, PRRT3, NPDC1,
TMEM160, SLC35A4, BTBD2, RP11-154D6.2, OTUB1, ROMO1, SLC39A3, C12orf43, TMEM175, PAXX, ANKRD34A, ZNF467, FHIP2B, SP2, MOB2, MTATP6P1, UROS, POLR2I, SAXO5, UQCC3, MIF, MEA1, STARD10, UQCRQ, C19orf25,
LYPLA2, DMAC2, TADA3, REX1BD, AC243587.1, HMGN2P5, NAA60, ATP6V1F, ZNF574, NAT14, PHPT1, PCDHGB1, MAGIX, NDUFA3, TMEM53, COMTD1, MICOS10, POLE4, LDOC1, RAB1B, DRD4, WBP2, ZNF865, RP11-291L22.9, NR1D1,
TCTA, MED16, COX5B, PMVK, BLOC1S1, PCSK1N, RHBDD2, LKAAEAR1, CC2D1A, COX14, CHCHD10, SART1, H1-10, TIMM13, RPUSD3, MESP1, FBXL14, LCMT2, GNG13, LAMTOR1, CDK5, C1QTNF4, CTC-487M23.8, RNF26, SURF2,
CPTP, NUDC, MYPOP, IDH3G, FAU, HSPB6, TMEM127, RTL8C, KRTCAP2, ANKRD13D, TESK1, PIN1, TMEM143, Z97634.3, RABGGTA, CFAP184, POLR2J, ZER1, TRAPPC1, RABEP2, SIGIRR, TBC1D17, DMWD, NCOR2, TRMT112,
NFKBIL1, FZD9, ZNF524, TMEM222, ATP5MK, EEF1AKMT1, SCAMP4, ZC3H3, MRPL20, PRRT1, VPS25, LENG1, FNDC10, ZNF385A, IFI6, ATP5ME, TMEM203, RARA, MRPL34, RNASEK, UBE2M, NAA80, ZNF628, VPS51, NPRL3,
EPN1, POM121C, CCR10, SYVN1, F8A1, MARCHF2, NINJ1, MRTFA, C19orf53, TPGS1, POLD4, PRMT2IP, CHMP6, ATP5IF1, NELFA, DCXR, ATG9A, ABHD8, PRAF2, PEMT, KAT7, CREB3, HSPBP1, PRR7, RTL8A,
VPS28, DDT, NDUFB7, DDRGK1, ANAPC15, BIN3, BRD3OS, UBL7, SLC4A1, DYRK1B, CCDC12, ZNF653, CTD-2062F14.2, PRR12, PNKD, DEDD2, MSRA, PTPN23, LRRC8A, TGFBR3L, CTF1, RPLP2, RP11-12J10.3, NUDT8, B3GAT3,
KLHL26, ASB6, ABHD14A, BBLN, CCDC9, C1orf35, GAMT, SHISA4, VPS37C, UBTD1, RPP21, ATP6V0B, MED15, PEX10, SCYL1, AK1, SGTA, MIER2, SLC2A8, RFX1, SNX15, AMACR, TPBGL, CHMP2A, MPV17L2
